GO0008599 protein phosphatase type 1 regulator activity
Homo sapiens, miEAA, miRWalk GO mature

microRNAs (10):
- hsa-let-7b-5p
- hsa-let-7c-5p
- hsa-miR-16-5p
- hsa-miR-320a-3p
- hsa-miR-34a-5p
- hsa-miR-454-3p
- hsa-miR-505-5p
- hsa-miR-874-3p
- hsa-miR-877-5p
- hsa-miR-98-5p
